Set: PMC10330983-ab-22-0432-Supplementary-Table-11.pdf-108-DYRK1B DYRK1B
Species: Homo sapiens
Database: Enrichr library Rummagene kinases
Study: PMC10330983
Set type: gene sets mined from supplementary tables of open-access papers
Resource: https://rummagene.com/

Genes (11):
DRC8 ECT2L EDEM3 EEF2K EFCAB6 EGFLAM EIF3E EIF3L ELMO1 ELP3 ELP4
